Set: GOMF_CYCLIN_DEPENDENT_PROTEIN_KINASE_REGULATOR_ACTIVITY
Species: Mus musculus
Database: MSigDB 2026.2.Mm, GO molecular function
Description: cyclin-dependent protein kinase regulator activity
Exact source: GO:0019914

Members (49):
Ankrd42 Casp3 Ccna1 Ccna2 Ccnb1 Ccnb2 Ccnb3 Ccnc Ccnd1 Ccnd2 Ccnd3 Ccne1 Ccne2 Ccnf Ccng1 Ccng2 Ccnh Ccni Ccnj Ccnjl Ccnk Ccnl1 Ccnl2 Ccno Ccnq
Ccnt1 Ccnt2 Ccny Ccnyl1 Cdk5r1 Cdk5r2 Cdkn1a Cdkn1b Cdkn1c Cdkn2a Cdkn2b Cdkn2c Cdkn2d Cks1b Cks1brt Cks2 Cnppd1 Hexim1 Hexim2 Inca1 Kat2b Mnat1 Sap30bp Tex24
